# ZBTB3 (zinc finger and BTB domain containing 3)

Organism: Homo sapiens
Source: ChEA3 tissue library, circulatory
Content: genes co-expressed with the factor in samples of this tissue

Co-expressed genes (300):
SENP5 EYA1 CLEC3A SEZ6 PSPN GAN CEACAM8 LDLRAD1 ZSCAN4 MINAR2 KCNT1 FGF8 DFFB ZNF284 ADAM29 LILRA5 NLRP8 FEM1A SLC3A1 MS4A10 KCNH6 TTPA MARVELD3 DUXAP7 LCMT2
TEDDM1 CTB-159G17.3 EIF3EP2 CPEB1 AC005086.2 IBA57 RPL7P41 SLC25A45 SLC17A8 ABHD1 SLC15A1 RP11-628J14.1 G6PC2 SENP7 METTL16 RAD52 CICP27 DPP6 RP11-484L7.1 CCNB3P1 PAQR8 OPRK1 SCYL3 RIPPLY3 SLC5A5
PEAK3 TPM4P1 PAN3 RUNDC3A RP11-401N16.2 C10orf67 COG8 FAM110D RP11-613H2.2 RP11-15G8.1 METTL2A RP11-362F19.2 MRLN CA6 RND2 FFAR2 THRB VN1R66P BCL2L14 ZNF2 CFAP251 LLNLF-187D8.1 CNR2 KAT7 AC016907.2
ARHGAP42P3 CKBP1 OR4R3P PHB1P14 PPATP2 RP11-229C3.4 RP11-453N3.1 RP11-768G3.1 XXBAC-BPGBPG34I8.2 PPIL6 PAQR7 TCF24 RIC8B GGT6 ZNF268 DDX25 SLC26A4 TBR1 RP11-480I12.9 CRX AC004386.4 SLC30A7 AC091493.1 AC004386.3 ACTR3BP3
AF254982.2 GLUD1P9 HMGB1P25 HSFY4P HSFY6P KRT16P5 MEP1AP4 MTHFD2P2 OR8B6P RP11-113D6.3 RP11-1217F2.19 RP11-200A13.3 RP11-218D6.3 RP11-248E9.1 RP11-2L13.1 RP11-643N23.1 RP11-726G23.2 RP3-437C15.2 OR51E2 C1orf167 UBTFL11 MYL10 SERPINB10 NMD3 AARS1P1
ABC12-47043100G14.2 ABHD17AP7 AC003958.6 AC004062.2 AC004866.1 AC005040.3 AC005042.1 AC005176.1 AC005176.3 AC005178.1 AC005626.3 AC005741.2 AC005777.3 AC005794.1 AC006070.12 AC006133.7 AC006328.1 AC006328.9 AC006335.10 AC006390.4 AC006499.9 AC007115.3 AC007322.1 AC007322.3 AC007322.5
AC007742.3 AC007967.2 AC007967.4 AC008622.1 AC008641.1 AC008984.7 AC009161.1 LINC03052 AC009237.6 AC009477.7 AC009480.4 AC009491.1 AC009892.2 AC009947.5 AC009969.1 AC010086.5 AC010141.1 AC010141.6 AC010141.8 AC010154.2 AC010518.2 AC010518.3 AC011233.2 AC011380.1 AC012005.2
AC012075.1 AC012363.1 AC013410.2 AC013442.1 AC015818.6 AC016734.1 AC018696.4 AC018880.1 AC018902.1 AC019185.3 AC022210.1 AC023274.4 AC023274.6 AC024082.3 AC026449.1 AC027124.2 AC027124.3 AC053503.2 AC055866.1 AC062016.3 AC063956.1 AC063956.2 AC068287.1 AC069499.1 AC073130.2
AC073464.6 AC078974.2 AC087499.8 AC087651.1 AC090955.5 AC091069.1 AC091304.1 AC092170.1 AC092601.1 AC092628.3 AC097463.2 AC097499.2 AC098784.1 AC103563.3 AC103563.6 AC104581.1 AC105009.1 AC106901.1 AC112719.1 AC114755.2 AC126407.1 AC127391.3 AC133104.2 AC136616.3 AC137675.1
AC138623.1 AC171558.2 ADAM20P3 AF196972.10 AF228730.5 AF238380.8 AGPAT5P1 AL031601.4 AL049872.1 AL135842.1 AL138751.1 AL158839.1 AL162426.1 AL356135.1 AL591704.7 AL645922.1 AP000244.11 AP000350.8 AP000567.27 AP000648.3 AP000705.6 AP000859.4 AP001506.1 AP001888.1 AP006294.2
AP1B1P2 APOOP3 ARAFP1 ARAFP2 ARAFP3 ARL2BPP7 ARL2BPP8 ARL5AP1 ATP5MC1P8 ATP6V0E1P4 B3GNT2P1 BCRP9 BNIP3P31 BOD1P2 BOLA3P1 BPY2DP BRD9P1 BRK1P2 BRWD1P1 BRWD1P2 BTBD7P2 BTG4P1 BUB1P1 C1QL1P1 CDRT15P5
C2orf69P4 CALML5 CDY12P CDY13P CDY14P CDY15P CDY17P CDY19P CDY1B CDY23P CDY2B CDY5P CDY8P CDY9P CEND1P1 CFTRP3 CH17-132F21.4 CH17-184J24.2 CH17-184J24.3 CH17-184J24.4 CH17-184J24.5 CH17-212P11.6 CH17-212P11.8 CH17-220P3.1 CH17-220P3.2
